# isolated cryptophthalmia

Organism: Homo sapiens
Source: Rat Genome Database disease ontology annotations
Evidence codes: IAGP association of genotype and phenotype; ISO sequence orthology; ISS sequence or structural similarity

A cryptophthalmia characterized by absence of the eyelids with skin covering the eye and often an underlying malformed eye.

Genes annotated directly (2):
- FREM2 (FRAS1 related extracellular matrix 2): IAGP from OMIM; IAGP from ClinVar PMID:18203166; IAGP from ClinVar PMID:24700879; 4 more
- FREM1 (FRAS1 related extracellular matrix 1): ISO PMID:23221805; ISO PMID:23536828

Identifier: DOID:0111717
Synonyms: CRYPTOP; Cryptophthalmos with Microphthalmia and Peters Anomaly; isolated unilateral or bilateral cryptophthalmos; simple ankyloblepharon
Parent terms: is a cryptophthalmia
